Organism: Homo sapiens
Source: miEAA, miRPathDB KEGG mature

microRNAs (1):
hsa-miR-146a-5p

microRNA set: Staphylococcus aureus infection
